Sirolimus
Homo sapiens, DSigDB

Evidence: approved drug, PubChem bioassay activity

Targets (11):
- TDP1 (tyrosyl-DNA phosphodiesterase 1): Potency 0.0024 uM; Potency 0.0047 uM; Potency 0.0084 uM; Potency 0.0119 uM
- CYP2C9 (cytochrome P450 family 2 subfamily C member 9): IC50 2.0 uM
- AR (androgen receptor): Ratio Potency (uM) 9.89298 uM; Potency 10.6822 uM; Potency 21.1317 uM; Potency 23.7101 uM
- ESR1 (estrogen receptor 1): ER Potency (uM) 0.0027644 uM; Potency 0.0038 uM; ER Potency (uM) 0.00530804 uM; Potency 0.0075 uM
- CYP3A4 (cytochrome P450 family 3 subfamily A member 4): IC50 2.0 uM
- CYP2C19 (cytochrome P450 family 2 subfamily C member 19): IC50 4.0 uM
- CYP19A1 (cytochrome P450 family 19 subfamily A member 1): Potency 2.1132 uM
- MTOR (mechanistic target of rapamycin kinase): IC50 0.0001 uM; IC50 0.0016 uM; IC50 0.01 uM
- FKBP5 (FKBP prolyl isomerase 5): Ki 0.003 uM
- NR3C1 (nuclear receptor subfamily 3 group C member 1): Potency 16.9301 uM; Potency 23.9145 uM
- FKBP1A (FKBP prolyl isomerase 1A)
